Organism: Mus musculus
Source: miEAA, miRTarBase mature

microRNAs (1):
- mmu-let-7b-5p

microRNA set: Msra
